GO term: beta-1,4-mannosylglycoprotein 4-beta-N-acetylglucosaminyltransferase activity
Species: Drosophila melanogaster
Database: Gene Ontology annotations
Description: Catalysis of the reaction: UDP-N-acetyl-D-glucosamine + beta-D-mannosyl-R = UDP + 4-(N-acetyl-beta-D-glucosaminyl)-beta-D-mannosyl-R.
Identifier: GO:0003830
Parent terms: is a acetylglucosaminyltransferase activity; is a catalytic activity, acting on a glycoprotein
Aspect: molecular function
Evidence codes: IEA electronic annotation

Genes annotated directly (1):
- Mgat3 (beta-1,4-mannosyl-glycoprotein 4-beta-N-acetylglucosaminyltransferase): enables, IEA
